# triclosan

Organism: Homo sapiens
Source: DSigDB
Evidence: PubChem bioassay activity

Targets (23):
- AHR (aryl hydrocarbon receptor): Potency 24.9068 uM
- AKR1C4 (aldo-keto reductase family 1 member C4)
- AR (androgen receptor): Potency 17.6327 uM
- CYP19A1 (cytochrome P450 family 19 subfamily A member 1): Potency 17.6327 uM
- HCRTR1 (hypocretin receptor 1)
- HPGD (15-hydroxyprostaglandin dehydrogenase): Potency 7.9433 uM
- HSP90AA1 (heat shock protein 90 alpha family class A member 1): AC50_uM 7.847 uM
- HSPB1 (heat shock protein family B (small) member 1): Ratio Potency (uM) 29.847 uM
- HTT (huntingtin)
- IL1B (interleukin 1 beta)
- KCNE1 (potassium voltage-gated channel subfamily E regulatory subunit 1)
- KCNK9 (potassium two pore domain channel subfamily K member 9)
- KCNQ1 (potassium voltage-gated channel subfamily Q member 1)
- MDM2 (MDM2 proto-oncogene)
- MDM4 (MDM4 regulator of p53)
- NFE2L2 (NFE2 like bZIP transcription factor 2): Potency 54.4827 uM
- PPARG (peroxisome proliferator activated receptor gamma): Ratio Potency (uM) 23.918 uM
- RGS4 (regulator of G protein signaling 4)
- RXRA (retinoid X receptor alpha): Potency 44.6684 uM
- SLC5A7 (solute carrier family 5 member 7)
- SMAD3 (SMAD family member 3): Potency 17.7828 uM
- TAAR1 (trace amine associated receptor 1)
- TDP1 (tyrosyl-DNA phosphodiesterase 1): Potency 4.8558 uM; Potency 7.6959 uM; Potency 23.1093 uM; Potency 33.4983 uM
